Gene list: il2
Species: Homo sapiens
Database: Harmonizome dataset GeneRIF Biological Term Annotations
Description: Interacting selectively and non-covalently with the interleukin-2 receptor. (Gene Ontology, GO_0005134)
Set type: biological term
Association: gene-biological term associations from literature-supported statements describing functions of genes
Measurement: association by literature curation

Genes (218):
AIP, AKT1, ALK, APOBEC3G, B2M, BACH2, BRAF, BTLA, CARD9, CCL11, CCL2, CCL3, CCL4, CCL5, CCND1, CCND3, CCNE1, CCR3, CCR5, CCR6, CD247, CD27, CD274, CD28, CD4,
CD40LG, CD46, CD70, CD80, CD82, CD86, CDK2, CEACAM1, CFLAR, CKS1B, CREM, CSF2, CTLA4, CTSW, CX3CR1, CXCL10, CXCL8, CXCR1, CXCR3, CXCR5, CYP3A4, DOCK2, DUSP5, EDN1, ERBB2,
ETS1, FASLG, FGFR1, FOS, FOSL2, FOXP3, FSHR, GABPA, GLMN, GNAS, GNLY, GNRH1, GNRH2, GRAP2, GSK3B, HCST, HIVEP3, HLA-B, HLA-DRB1, HNRNPK, HSH2D, ICAM1, ICOS, IDO1, IFNA10,
IFNA8, IFNG, IKBKB, IKZF2, IL10, IL11, IL12A, IL12B, IL12RB2, IL13, IL15, IL15RA, IL17A, IL17RA, IL18, IL1A, IL1B, IL1RN, IL2, IL21, IL27, IL2RA, IL2RB, IL2RG, IL3,
IL4, IL4I1, IL5, IL6, IL7, IL7R, IL9, ILF2, ILF3, IRF4, ITGA4, ITGB1, ITK, JAK3, JUN, KCNN4, KIR2DL3, KIR3DL1, KLF2, KLRC4, KLRK1, KSR2, LCP2, LEP, LHCGR,
MAF, MAP2K1, MAP3K7, MAPK1, MAPK12, MAPK14, MAPK3, MAPK7, MDFIC, MIR146A, MIR31, MUC1, NCAM1, NCR2, NFATC1, NFATC2, NFATC3, NFE2L2, NR4A1, NRAS, NRGN, P2RX7, PAK1, PAK2, PDCD1LG2,
PDCD2, PDCD2L, PHB1, PIK3CA, PPP2R2B, PPP3CA, PPTC7, PRDM1, PRF1, PRKAB1, PRKAR2B, PRKCA, PRKCB, PRKCD, PRKCE, PRKCQ, PRKD2, PRL, PROCR, PTGS2, PTK2, PTPN11, PTPN2, PTPRC, PTPRN,
PYGM, RAC1, RAC2, REL, RELA, RNLS, RUNX1, SGK1, SH2D1A, SHB, SIVA1, SKP2, SLAMF1, SLAMF6, SOCS3, SRSF1, STAT3, STAT5A, STAT5B, SUPT7L, SYVN1, TBX21, TERT, TGFB1, TLR4,
TLR5, TLR7, TNF, TNFRSF9, TNFSF13B, TNFSF15, TNFSF4, TOB1, TOM1L1, TP53, TPT1, TRIM21, TSC22D3, TSHR, USP22, VAV1, WAS, WASF2
